GO term: catechol-containing compound catabolic process
Species: Pseudomonas aeruginosa PAO1
Database: Gene Ontology annotations
Description: The chemical reactions and pathways resulting in the breakdown of catechol-containing compounds. Catechol is a compound containing a pyrocatechol nucleus or substituent.
Identifier: GO:0019614
Parent terms: is a catechol-containing compound metabolic process; is a phenol-containing compound catabolic process
Child terms with annotated genes: 3,4-dihydroxybenzoate catabolic process (4)
Aspect: biological process
Evidence codes: IEA electronic annotation

Genes annotated directly (1):
- catA (catechol 1,2-dioxygenase): involved in, IEA

Further genes annotated to more specific terms (4):
pcaB, pcaF, pcaH, pcaQ
